GO term: lysosomal membrane
Species: Drosophila melanogaster
Database: Gene Ontology annotations
Description: The lipid bilayer surrounding the lysosome and separating its contents from the cell cytoplasm.
Identifier: GO:0005765
Synonyms: lysosome membrane
Parent terms: is a lytic vacuole membrane; part of lysosome
Child terms with annotated genes: endolysosome membrane (3); cytoplasmic side of lysosomal membrane (9); autolysosome membrane (4); lysosomal HOPS complex (1)
Aspect: cellular component
Evidence codes: EXP inferred from experiment; IBA biological aspect of ancestor; IDA direct assay; IEA electronic annotation; IMP mutant phenotype; ISS sequence or structural similarity

Genes annotated directly (26):
- acs (arcus): located in, EXP PMID:22574197; IEA
- Arl8 (ADP ribosylation factor-like 8): is active in, IBA | located in, EXP PMID:16537643; IDA PMID:30115618; IDA PMID:30174114; IEA
- car (carnation): located in, EXP PMID:10549280; IEA
- CG42638 (uncharacterized protein): is active in, IBA | located in, IDA PMID:22863314
- CG6707 (uncharacterized protein): is active in, IBA | located in, ISS; IEA
- comm (commissureless): located in, IDA PMID:12050141
- Ctns (Cystinosin): is active in, IBA | located in, IMP PMID:35175796; ISS; IEA
- dor (deep orange): located in, EXP PMID:10549280; IEA
- dsb (debris buster): located in, IDA PMID:28821389
- HPS4 (Hermansky-Pudlak Syndrome 4): is active in, IBA | located in, IDA PMID:19684574
- Lamtor1 (Late endosomal/lysosomal adaptor, MAPK and MTOR activator 1): is active in, IBA | located in, IEA
- Lrrk (Leucine-rich repeat kinase): located in, IDA PMID:22171073
- path (pathetic): located in, EXP PMID:22574197; IEA
- pHCl-2 (pH-sensitive chloride channel 2): located in, IDA PMID:32269334; IEA
- Rab39 (Rab39): located in, IDA PMID:34638976
- Rab7 (Rab7): located in, EXP PMID:24327558; IEA
- Recs1 (Recs1): is active in, IDA PMID:34767445
- Rilpl (Rab interacting lysosomal protein like): located in, IDA PMID:30115618; IEA
- Sk2 (Sphingosine kinase 2): located in, IDA PMID:21321100
- Svip (small VCP interacting protein): located in, IDA PMID:33479240
- Syx1A (Syntaxin 1A): located in, EXP PMID:27323327; IEA
- TER94 (Transitional endoplasmic reticulum 94): located in, IDA PMID:33479240
- Tmem63 (Transmembrane protein 63): is active in, IDA PMID:38388853 | located in, IEA
- Trpml (Transient receptor potential cation channel, mucolipin): is active in, IBA | located in, IDA PMID:22863314
- Vamp7 (Vesicle-associated membrane protein 7): is active in, IBA | located in, IEA
- Vps16A (Vacuolar protein sorting 16A): is active in, IBA | located in, EXP PMID:24554766; IEA

Genes annotated directly: located in, IEA (29):
BHD, BORCS5, BORCS7, CG1161, CG12012, CG12194, CG12645, CG13510, CG13511, CG13516, CG13559, CG30196, CG30269, CG30273, CG32280, CG4080, CG4250, CG42565, CG42566, Cln3, Hmt-1, lt, MFS9, mrva, RagC-D,
Sec13, spin, sw, TBC1d7

Genes annotated directly: located in, ISS (4):
CG1265 CG13784 Hgsnat Npc1a

Genes annotated directly: located in, ISS; IEA (5):
Vps16B Wdr59 Vps11 CG32590 Vps39

Genes annotated directly: is active in, IBA (12):
- CG14767 (uncharacterized protein)
- ClC-b (Chloride channel-b)
- Iml1 (Increased minichromosome loss 1)
- Cln7 (Cln7)
- Vha68-2 (Vacuolar H[+] ATPase 68 kDa subunit 2)
- VhaAC39-1 (Vacuolar H[+] ATPase AC39 subunit 1)
- Vha68-3 (Vacuolar H[+] ATPase 68kD subunit 3)
- Vha68-1 (Vacuolar H[+] ATPase 68kD subunit 1)
- Lamp1 (Lamp1)
- VhaAC39-2 (Vacuolar H[+] ATPase AC39 subunit 2)
- CG7523 (uncharacterized protein)
- CG32225 (uncharacterized protein)

Further genes annotated to more specific terms (8):
- Blos1 (Biogenesis of lysosome-related organelles complex 1, subunit 1)
- Snapin (SNAP associated protein)
- Rab2 (Rab2)
- BORCS6 (BLOC-1 related complex subunit 6)
- Blos2 (Biogenesis of lysosome-related organelles complex 1, subunit 2)
- Rab3-GAP (Rab3 GTPase activating protein)
- CG10681 (uncharacterized protein)
- tty (tweety)
